Disease: familial isolated hypoparathyroidism
Species: Homo sapiens
Database: Rat Genome Database disease ontology annotations
Description: A hypoparathyroidism characterized by by abnormal calcium metabolism causing hypocalcemia due to insufficient serum levels of bioactive parathormone (PTH), without other endocrine disorders or developmental defects.
Identifier: DOID:0111387
Synonyms: FIH
Parent terms: is a hypoparathyroidism
Child terms with annotated genes: familial isolated hypoparathyroidism 1 (2); familial isolated hypoparathyroidism 2 (1); Hypoparathyroidism, Autosomal Recessive (1)
Evidence codes: EXP inferred from experiment; IAGP association of genotype and phenotype

Genes annotated directly (3):
- CASR (calcium sensing receptor): EXP from CTD PMID:20119591; IAGP from ClinVar; IAGP from ClinVar PMID:11807402; 6 more
- GCM2 (GCM transcription factor 2): IAGP from ClinVar PMID:20190276
- PTH (parathyroid hormone): EXP from CTD; IAGP PMID:2212001; IAGP from ClinVar PMID:25741868
